Familial intraosseous vascular malformation
Homo sapiens, Orphanet rare diseases and associated genes

Primary intraosseous venous malformation is a rare, genetic vascular anomaly characterized by severe blood vessel expansion (most frequently within the craniofacial bones) with painless bone enlargement (usually of mandibule, maxilla and/or orbital, nasal, and frontal bones), typically resulting in facial asymmetry and contour deformation. Midline abnormalities, such as diastasis recti, supraumbilical raphe, and hiatus hernia, are commonly associated. Additional features reported include gingival bleeding, ectopic tooth eruption, exophthalmos, loss of vision, nausea, and vomiting.

Identifier: ORPHA:140436
Parent terms: is a Multifocal peripheral venous malformation; is a Congenital vascular bone syndrome

Associated genes (1):
- ELMO2 (engulfment and cell motility 2): disease-causing germline mutation(s) (loss of function), PMID:27476657
